MicroRNA MIR128 family (MIR128)
Homo sapiens, HGNC gene groups

References: PMID:21953503.

Identifier: HGNC group 1712
Parent terms: subgroup of MicroRNAs (MIR)

Members (2):
- MIR128-1 (microRNA 128-1)
- MIR128-2 (microRNA 128-2)
